regulation of cell cycle switching, mitotic to meiotic cell cycle
Schizosaccharomyces pombe, Gene Ontology annotations

Any process that modulates the frequency, rate, or extent of mitotic to meiotic cell cycle switching, the process in which a cell switches cell cycle mode from mitotic to meiotic division.

Identifier: GO:0110044
Parent terms: is a regulation of mitotic cell cycle; is a regulation of cell cycle process; is a regulation of meiotic cell cycle
Regulates: regulates cell cycle switching, mitotic to meiotic cell cycle
Child terms with annotated genes: negative regulation of cell cycle switching, mitotic to meiotic cell cycle (10); positive regulation of cell cycle switching, mitotic to meiotic cell cycle (2)
Aspect: biological process
Evidence codes: IDA direct assay; IGI genetic interaction; IMP mutant phenotype

Genes annotated directly (6):
- cdc25 (protein tyrosine phosphatase Cdc25): involved in, IMP PMID:17804800
- cdc2 (cyclin-dependent protein kinase Cdk1/Cdc2): involved in, IDA (part of regulation of meiotic cell cycle) PMID:26804917
- zfs1 (zinc finger protein): involved in, IGI with zfs1 PMID:29084823
- cig2 (G1/S-specific B-type cyclin Cig2): involved in, IMP PMID:26804917
- mat1-Mi (M-specific transcription factor Mi): involved in, IDA PMID:7651414
- mei4 (DNA-binding forkhead transcription factor, meiotic Mei4): involved in, IMP PMID:17804800

Further genes annotated to more specific terms (11):
csi1, fkh2, gtr1, gtr2, pat1, pka1, puc1, rad24, ssp1, ssp2, tor2
